# TESK1 (testis associated actin remodelling kinase 1)

Organism: Homo sapiens
Source: PTMsigDB
Category: kinase substrate sites from in vitro kinase-to-phosphosite screens

Substrates and sites (8):
- ACTB (actin beta): Y53
- HERC2 (HECT and RLD domain containing E3 ubiquitin protein ligase 2): S1942
- HNRNPA2B1 (heterogeneous nuclear ribonucleoprotein A2/B1): S344
- PDIA3 (protein disulfide isomerase family A member 3): S163
- PPIA (peptidylprolyl isomerase A): S51
- SRPK1 (SRSF protein kinase 1): S35
- SRSF2 (serine and arginine rich splicing factor 2): S26
- TESK1 (testis associated actin remodelling kinase 1): S437; S441; S603
